Organism: Mus musculus
Source: Gene Ontology annotations
Aspect: biological process
Evidence codes: IEA electronic annotation; IGI genetic interaction; IMP mutant phenotype; ISO sequence orthology

Genes annotated directly (4):
- Havcr2 (hepatitis A virus cellular receptor 2): involved in, IEA; ISO
- Cd37 (CD37 antigen): acts upstream of or within, IGI with Tspan32 PMID:20709950
- Il10 (interleukin 10): acts upstream of or within, IMP PMID:15240714
- Tspan32 (tetraspanin 32): acts upstream of or within, IGI with Cd37 PMID:20709950

GO term: negative regulation of myeloid dendritic cell activation
Any process that stops, prevents, or reduces the frequency, rate or extent of myeloid dendritic cell activation.
Identifier: GO:0030886
Synonyms: down regulation of myeloid dendritic cell activation; down-regulation of myeloid dendritic cell activation; downregulation of myeloid dendritic cell activation
Parent terms: is a negative regulation of leukocyte activation; is a regulation of myeloid dendritic cell activation
Regulates: negatively regulates myeloid dendritic cell activation
